Compound: ICX5608880
Species: Homo sapiens
Database: Probes & Drugs

Targets (4):
- ADRA1A (adrenoceptor alpha 1A): biochemical pActivity 8.51
- ADRA1B (adrenoceptor alpha 1B): biochemical pActivity 8.51
- ADRA1D (adrenoceptor alpha 1D): biochemical pActivity 8.51
- HTR1A (5-hydroxytryptamine receptor 1A): biochemical pActivity 8.36
